# GATA1 (GATA binding protein 1)

Organism: Homo sapiens
Source: ChEA3, ReMap ChIP-seq library
Content: genes near the strongest ChIP-seq peaks of the factor, merged over experiments

Putative targets (1454):
MT-TG, MT-ND3, MT-CO3, MT-TR, MT-ND4L, MT-ATP6, MT-ND4, MT-ATP8, MT-TK, MT-CO2, MT-TD, MT-TS1, MT-TH, MT-CO1, MT-TY, MT-TS2, MT-TC, MT-TL2, MT-TN, MT-TA, MT-ND5, MT-TW, MT-ND2, MT-TM, MT-TQ,
MT-TI, MT-ND1, MT-TL1, MT-ND6, MT-TE, MT-CYB, MT-RNR2, MT-TV, MT-TT, MT-RNR1, MT-TP, MT-TF, RNU6-560P, MIR5189, SLC2A1-DT, SLC2A1, DLGAP1-AS2, LINC01094, FAM20B, USP15, MIR6125, CPEB4, DLGAP1-AS1, LMO2, AFF1,
FOXO3, PRKAR2B, ZFPM1, SLC40A1, SERP2, HBG1, LINC01215, BGLT3, RNU7-107P, GLRX5, SCARNA13, DDIT4-AS1, SNHG10, DDIT4, H2AC14, H3C10, H2BC14, IRF2BP2, H4C11, H2AC13, H2BC13, HBD, H4C12, MLXIP, RNU6-128P,
MIR4687, MBNL1-AS1, H3C4, H2AC7, H2BC7, NFE2, COPZ1, STIM1, HBS1L, ST8SIA6, GADD45A, SUPT4H1, H4C4, H4C5, GYPC, H2BC15, HBB, BTG2, BTG2-DT, H2AC15, CMPK2, BLVRA, SACK1A, RSAD2, CD47,
ASIC4, RYBP, TLCD4, HEMGN, MIR101-2, ELL2, TLCD4-RWDD3, PIM1, TAFA2, ARHGAP18, RAB11FIP1, MIR6124, RHOG, ATP11B, NPRL3, PKIG, H2BC8, ELOVL1, H2AC8, SLC4A1, ARVCF, TANGO2, MBD4, IFT122, OR51B4,
HNRNPA1, IFIT1B, CBX5, RNU6-487P, PLXNC1, PPP1R15A, RNU7-45P, GATA1, TENT5C, CDC42EP4, THAP2, MIR5684, RNU6-645P, MIR4736, MIR6734, PRG2, JUNB, LINC00656, NEAT1, LINC01762, TEC, MTURN, FAM53B-AS1, ABHD2, RABGGTA,
NAIF1, SLC25A25, LINC01011, NQO2, ZEB2-AS1, CFLAR-AS1, MBNL1, ST3GAL2, MIR223, RN7SKP230, SPTA1, H2BC6, ZFC3H1, ST6GAL1, RNU6-522P, TMEM245, RNU6-151P, PDIK1L, RN7SL709P, KAT2B, DNAJC6, PLEKHA4, RN7SL174P, PNP, ERP44,
RTN4, GMPR, SPTB, INVS, ABHD5, ENDOD1, RETREG3, USP6NL, CD82, DRC10, TPCN1, MED8, MIR3139, SZT2, TXNDC2, BMP2K, ARL15, DENND2D, MIR142, TUBG1, TUSC8, CDC20, TGM1, ANO10, RNU6-950P,
PLD1, EHF, MRPL35, UBE2V1, H3C2, CRYBA4, STON2, SP4, H2AC4, XPO7, DENND4A, MAPK1, CLCN3, PDZD8, NEK1, CRYBB1, WDR59, H3C6, MXI1, SSBP3, MIR612, IMMT, ZNRF1, EFCAB12, CXXC5-AS1,
WDR31, SLC25A37, SSRP1, ACOT8, OR6K2, HBZ, ZSWIM3, RNU6-565P, RN7SL75P, P4HA2, CFLAR, PRDX2, RNU6-880P, H4C2, HDAC6, ZSWIM1, CAP1, MAPK13, ARL4A, LINC01033, ADD1, LBH, SLC22A4, CD55, ST6GALNAC4,
SNORA10B, MIR4779, RNU6-23P, TSPOAP1, EPB41, UCP3, CHI3L2, LINC01160, HBM, PIP4P1, TMCO1, P2RX3, MIR185, RNU6ATAC4P, ASH2L, ST6GALNAC6, UCK2, TRANK1, CXXC5, KLF1, TAL1, DKC1, GATA2, BSPRY, RNU7-169P,
H2BC3, GATA2-AS1, EDEM3, CNOT12, GMPPA, H3C3, HINT3, MRPL40, ITGB1-DT, NBAS, GAB1, LINC01353, U2SURP, MAN2A1, ALG14, RHAG, RNA5SP429, MBOAT1, PRG3, HDHD3, PIP5K1B, PAQR9, ZMIZ1-AS1, MYH9, ZEB2,
EZR, H2AC16, VAPA, PRKAA1, RHOH, JAZF1, SPATA25, MYB, HERC1, TSPAN5, ZKSCAN3, ZMIZ1, AMPD3, SNORA36A, MIR664B, HMGN4, H4C1, EZR-AS1, JAZF1-AS1, H1-5, SHLD1, CTSA, MIR1207, SACK1F, H2BC12,
PAQR9-AS1, HDGF, GCDH, FTH1, H2AC12, NEURL2, RNU6-761P, LINC01132, NCOA4, DNASE2, SERINC3, MIR4505, MAPKAPK2, H4C9, HMBS, H3C1, PABIR1, MIR3143, PPCDC, SERPINB6, RN7SL108P, USP24, LGALS3, MICAL2, TUBG2,
RNU6-152P, ADM, ABALON, IL13, TH2LCRR, RTL9, GAB3, SNORA56, RHOBTB3, ZNF175, SLC43A3, PTP4A2, RNU6-29P, RNA5SP120, PRCC, TNFAIP3, ZMYND8, ZNF217, MGAT3-AS1, H1-3, RNF215, AQP1, RNU6-194P, CFAP276, RNASEH2A,
CDH1, ABCB11, ELAPOR1, CRISP3, ALAD, STOM, RNU6-564P, ITPR1, FNIP2, TSPOAP1-AS1, TAGLN2, AK1, LINC00880, ZSCAN31, TINF2, ITPR1-DT, TMCC2, LINC00184, IER5, H3C11, ZNF764, TRMO, USP48, ITGA4, RNF187,
H1-1, DAPK1, SNORD72, PDCD4, DOK2, ANXA2R, RABGAP1L, APEX1, FADS1, MIR6132, ARID2, RAD23A, BEST1, RAB8B, TXNIP, OSGEP, PDCD4-AS1, KBTBD8, MTFP1, RN7SL507P, LINC01942, IL15RA, OSBPL8, NOS3, GUCY2EP,
POLR3GL, ANKRD34A, MIR548T, LINC01485, TSPAN13, XK, RNA5SP324, PTK2B, H4C13, PP2D1, SLC3A2, KLF3-AS1, SPRED2, MYB-AS1, DHRS1, NOP9, H4C8, SNHG1, TP53BP2, AGBL5-AS1, KLF3, LXN, TRIM35, SNX21, TNNC2,
MGAT3, PIP5KL1, MIAT, ELOVL6, SNORD25, DUSP12, ATG9B, SUCO, MIR6515, RNU6-835P, SNORD26, H2BC5, CASP10, DCTN6, ZBTB16, ARHGEF12, EHD1, LCP2, H2AX, GAD1, MIR4422HG, SNORD27, TNIK, ABCC4, DUSP1,
HOXB2, LINC02288, SOS1, HPS1, GPR65, KCNE3, FOS, KCNH2, SNORD28, MIR320B1, C1orf74, HOXB-AS1, SNAP29, CALR, SLC43A1, CNRIP1, DAD1, RNU6-223P, PI4KA, ZBTB35, RFESD, BCL2L1, IRF6, MYNN, ARMC8,
ABCB8, H2AC11, MYL4, BHLHE40-AS1, RPL37, MAPKAPK3, HOXB-AS3, DSTYK, HSPG2, CISH, ACTRT3, CDC14A, JOSD1, TK2, CKLF, CKLF-CMTM1, H2BC11, RPS6KC1, SNORD30, SYCE2, DEDD2, ZNF526, SCARB1, HOOK2, MIR5695,
LINC02543, CSRP1, RNF144A, MIR4672, LINC01344, TMEM214, IL4, RNU6-653P, ERI1, RN7SL605P, FARSA, GALC, LEPROTL1, STK4, ESYT2, STK4-DT, GLRX, MMD, C1orf116, FARSA-AS1, RN7SL466P, H1-4, H4C6, CEBPE, AGBL5,
SNORD22, PLEK2, MIR4258, CKS1B, SHC1, HOXB1, LIX1L, LINC01004, PEAR1, NLK, TIMM10, RNU6-378P, TMEM9B, NAV2-AS3, BHLHE40, RPS10P7, PFKFB2, PIGC, TMEM9B-AS1, LINC01298, MARK3, RNU6-988P, CNKSR3, RNA5SP450, MALAT1,
CHCT1, MIR378H, TBPL1, LINC00910, ABHD4, H1-2, MIR192, RNU2-4P, IGSF3, ALS2, FAM89A, RN7SL36P, FLAD1, DMBX1, KMT2E, CDC27, MIR194-2, XXYLT1-AS2, ZC3HAV1, GRASLND, BCYRN1, LINC01825, SLC20A1, KMT2E-AS1, RNU6ATAC2P,
RARRES1, TERC, CD84, TM9SF3, DPM2, ZNF747, RNU6-817P, ARL6IP5, LTB4R2, SLC11A2, MFSD1, THG1L, FITM1, KREMEN1, GTPBP1, TOPORS, TNRC18, TRAM2-AS1, UCP2, MIR1908, APOBEC2, ETV3, AMBRA1, ATP8B2, TRAM2,
SARAF, POC1B-GALNT4, PLTP, ELOVL5, IFIT1, PKHD1L1, DCAF6, ADIPOR1, CLCN6, MACC1, HEXIM1, MTREX, DHX29, MIR3649, POC1B, PHF23, SMIM1, TZMP1, TNFSF10, HOXB-AS2, TOMM34, BTK, RPL36A, AGBL5-IT1, LCLAT1,
EPAS1, GABARAP, SPTLC2, RPL36A-HNRNPH2, FCSK, UROD, TULP2, LINC02354, VCL, GOLIM4, ZNF688, UBAC1, MIR3922, ECE1, AGFG2, PDE6A, MTHFR, POC1B-AS1, ETS2, SND1-IT1, MTSS1, SLC31A1, TFRC, CCM2, OSER1-DT,
C9orf43, LNX2, LENEP, MIR4659A, H2BC10, OSER1, TOP1, CCND3, FKBP15, MPC2, NEDD8, HDAC7, GMPR2, NDEL1, ADIPOR2, SLC29A1, RNU7-1, TMEM88, VPS11, NEDD8-MDP1, FLOT2, POLR1D, H3C8, TAF8, MKNK1-AS1,
USP47, PSME1, LSM11, HECTD3, NFIA-AS1, C12orf57, FOXJ2, MIR425, OR6K3, NDUFAF3, MIR191, CPOX, MBLAC1, TPST2, CDK15, ATP7A, POLE3, CMTM6, MIR4732, FURIN, PSAP, LPCAT3, MIR144, NRL, DVL2,
RN7SL728P, TMBIM1, ATAD5, MADD, PTDSS1, MAP3K1, ATP1A1-AS1, RCL1, SESN2, MIR194-2HG, MTERF3, RNU6-362P, LAPTM5, MIR451A, LEPR, MIR6881, RNU6-1137P, LEPROT, TRIM63, GALNT4, CFAP418-AS1, DALRD3, PTPN6, RN7SL215P, CYB5D1,
DNAJB8, MBOAT4, THUMPD3-AS1, RN7SL505P, ACVRL1, RN7SL413P, KCTD2, RNU6-972P, RCSD1, KIF2A, CIDEB, LTB4R, SETD5, OLMALINC, DCAF11, MIR6855, NBEAL2, RNU6-87P, ACSL1, GADD45GIP1, NUCB1, LYL1, CARINH, DNAJC9-AS1, MTMR12,
H4C7, ARID1A, H3C7, GLCE, RNU6-169P, CAPRIN2, NRIP3, H2BC9, MIEF1, RNU6-927P, F11R, FRRS1, PGRMC2, ADAR, RNU1-58P, EIF2S2, DNAJC9, MACROH2A1, PCGF1, YPEL4, SOCS2-AS1, ADORA2B, MIR584, MIR3917, AQP10,
HES1, NEDD4L, HSP90AB1, HAGH, IGSF9, CLP1, C2CD2L, SH3TC2, SLC4A8, SCD, HCG11, NADK2, SH3TC2-DT, DYRK1A, STMN1, NSMAF, BTBD19, RN7SKP272, GNAQ, FAHD1, UBA3, CHST11, LBX2, LBX2-AS1, RNF24,
EZH2, MIR1205, MYLK4, EPGN, TMEM198, CYB5R1, KDM6B, MYMX, LNPEP, RN7SL416P, MIR3688-1, ATP11A, RNU6-732P, SUSD1, GDF11, DYNLT4, RNF145, CHPF, SEMA7A, MRPL24, PYGO2, RNU6-497P, ITPR2, ADCY10, SNORA28,
ACKR1, MRPS16, EMC9, CYB561, RNU6-1243P, KCNK5, BOLA3-DT, BOLA3, LAMTOR4, ELP5, PTGES, GALNT6, SRSF8, AUP1, PAQR7, SBF2, GJC2, DHRS13, FAM110D, MRPL58, HISLA, PPP1R15B, HECTD4, TLX2, KSR1,
WDR6, CHPT1, HTRA2, RNU7-21P, MBOAT2, CADM3-AS1, LINC02265, RNF139-DT, TLCD5, MIR3615, NHERF1, TAF6, MPL, MIR7109, CHASERR, SNHG15, RNF139, CTDNEP1, CYP3A43, CMTM1, CNPY4, CCDC12, EIF5, RHOF, LINC02489,
PER1, BORCS6, CCDC26, IBA57-DT, KRT15, PLA2G2C, ARL4D, AUNIP, OST4, ARRB1, CAST, LINC01625, CPED1, SH2D6, IBA57, JARID2-AS1, ESYT1, UBXN10, ZC3H10, SOCS2, GUK1, CAPG, LINC01089, RANBP10, CNOT8,
ARHGEF6, RNU2-15P, SDE2, TSNAXIP1, MIR3128, DENND1B, IL1R1, MAT2A, RNU5E-6P, CRLF3, ARL8A, SETD1B, LINC02868, DQX1, ENG, TSPO2, RN7SL39P, MIR548AY, MIR7703, CLEC16A, MIR557, PMM1, SGMS1-AS1, ZNF326, NUDT4,
MIR200CHG, TSLIG2, SEPTIN1, KHNYN, MIR148B, RNY1P6, HJV, DYRK3, ACVR1B, VWCE, MIR200C, PTMS, MIR3137, ACER3, LINC02912, KMT2A, SACK1A-AS1, COL15A1, MIR141, CCDC27, SSX2IP, CARD6, NFYA, RPL41, CXorf65,
IL18RAP, SGMS1, CERS6-AS1, EPS15, NOSTRIN, HIBCH, CLCA2, LINC01700, ZNF395, NDUFS4, SLC25A21-AS1, INSRR, ATF6, PLK3, TOB1-AS1, LINC02308, INPP1, TEN1, TEN1-CDK3, VAMP2, MDM4, SNORA9, LUZP6, RN7SL153P, TOB1,
CBLN3, USP3, LINC02525, HSD17B12, SCARNA2, MYL12B, ACOX1, MAP2K3, KRT19, ZFP36L1, TMEM107, RNF183, GP1BB, BCAT1, AP4B1, DCLRE1B, SAMSN1-AS1, SRRD, HPS4, SLC25A21, MIR6510, LINC01220, SNORD118, ATP7B, UBR3,
RNU6-502P, HEXIM2, DEXI, RARA, MIR648, MIR10A, RN7SL574P, HOXB4, VAMP5, FAABTP, SNORD3J, ZBTB7B, RN7SL363P, RNU7-18P, TRAK2, NTRAS, IQGAP2, PPP1R21, PABIR2, RNU6-735P, JARID2, ASCC2, STRIP2, RNA5SP386, WEE1,
ALG11, EMILIN1, BPGM, RNF31, RN7SL326P, FCRLB, IL6R, PABIR3, HSBP1L1, NABP2, RN7SL332P, UBE2H, RNF41, IL6R-AS1, MLF2, IVNS1ABP, DNAJB8-AS1, HNRNPF, NCOA1, LMOD3, S100A5, CHD2, LINC01888, WDFY2, PSME2,
GGCX, VAMP8, UGCG, TOMM22, ARV1, CREB3L1, SMARCA2, EEIG2, TTC13, RNA5SP36, MIR3175, TRAF3IP3, RAPGEF3, CSTF1, RAB33A, AURKA, LINC02901, FAXDC2, BCOR, LCOR, ELF2, OBI1, NEK7, SH3GLB2, C1orf162,
RNU4-40P, SESN1, TKFC, S100A6, MIR4666A, SLC60A2, MIR6883, KPNA6, NUDCD1, GSK3A, CFAP45, ENY2, RAP2B, RNASE1, APLP2, SCARNA12, PHTF2, TMEM14EP, LINC02391, CEP57L1, TMEM60, YOD1, MIR4259, STAR, TGFBRAP1,
CD63, ACIN1, CAMK1, RNA5SP478, MIGA2, COA1, RAPGEF6, NRIR, TGFBR1, IL2RG, FAM89B, RALGDS, UBE2F, FRS3, TOMM6, RNF222, MIR4422, GALM, TESPA1, ACTB, LINC01816, HK2, ZDHHC5, RNU4-75P, UBE2F-SCLY,
METTL5, PTPN7, ATG13, H3C12, ZNRD2, ZNRD2-DT, CDK6, WBP1L, PRICKLE4, RNU1-15P, PNMT, H2AC17, WRNIP1, RN7SL126P, PCF11, LPAR5, VEGFA, TBC1D7, FAM222B, TBC1D14, VTI1B, FDFT1, HNF4A-AS1, PRDX3, PIM2,
SELPLG, SH3BGRL3, NHSL3, MIER1, STMP1, H2BC17, DNAI4, HARBI1, S100A10, SLC30A1, C10orf105, TYW2, CD164, GPR37L1, ICAM5, APOLD1, WSPAR, NCOA7-AS1, RN7SL573P, CNR2, RHEX, C14orf119, ERAL1, FOXO4, MYL6B,
DBR1, MIR607, EHBP1L1, HYOU1, MIR326, RNU6-1273P, LINC01992, MTNAP1, AURKB, PHB2, SNORA60, CYTL1, EMG1, WIPI1, KLF6, CAPZB, MIR6750, SMIM12, C22orf31, AIFM1, DAAM1, RNY3P8, SPATA9, BBC3, OGG1,
GFOD3P, TLE3, ISOC2, LRRC8D, CCDC142, PDLIM7, RNU2-52P, SLAMF9, EPM2AIP1, ZFP36L2, TRIM2, TTC31, PICALM, DDB1, RNA5SP493, RNA5SP240, LINC00534, RN7SL311P, SMAD3, ZNF768, SNORA71E, UNC5CL, RN7SL431P, MKRN1, RNF181,
S100A3, ZNF48, C1orf232, MLH1, MDP1, PCYOX1, MIR1285-2, RNY3P11, SLC38A2, MGST2, MIR1208, GPR137, MAD2L1BP, EPS8L3, PLLP, ERN1, CCDC34, DOK3, ASCC3, RNA5SP392, STK17B, GTPBP2, GMCL1, SMC4, ICAM4,
RFXAP, TTC19, CYBRD1, SMTNL1, UBE2C, PPP1R9B, MIR4658, WDR74, RNU2-2, SLC39A5, LPIN2, TIA1, PLEKHF2, C2orf42, CELA1, CHMP4A, RNF182, ERMP1, POU2F2, H1-10-AS1, S100A4, RNU6-563P, KHK, BSG, IFT80,
MIR3163, SORBS1, DYNLT5, NFATC3, UNC119B, UBTF, SLC12A6, SEC14L2, DGAT1, LINC01126, H1-10, SFXN4, AGPAT4, CTNND1, RNU4-18P, RNU6-588P, ZNF654, ZSWIM7, SH2D3C, ATG14, APEX2, ATPAF2, KLF16, HINT1, RN7SL820P,
POU2F1, SKAP1, GID4, ZFP36, PMAIP1, FES, RNU7-23P, SNHG11, DDX41, RN7SL811P, LYRM7, BCL2L2, SCAF4, MIR5188, TXNDC5, MRPL53, ZNF593, NUP214, MYL6, C1GALT1, TET3, RNU6-1154P, MED12, MIR3714, CLK3,
LINC02289, RN7SL569P, VPS50, CYREN, CYSTM1, STXBP5, TPM1-AS, IMPDH2, LINC01827, LINC01890, HNRNPL, CCNL1, STARD9, HOMEZ, CTDSP1, RMND5B, TAOK3, PDZK1IP1, TMEM14C, H2BC26, TCAP, CHST12, STXBP5-AS1, RPS7, SRSF4,
VPS37B, ACTR3, RPS3, H2AC25, SNORD15B, MACO1, LAG3, MIR324, PLIN2, SNORD15A, SIK3, MKNK1, RNU6-881P, MOB3C, PTCD2, HIPK1, INAFM2, PPOX, FRMD8, HIPK1-AS1, FBXL14, SH3BGRL2, ZNF627, CREB1, CTNNB1,
DPCD, RNF43, RNU6-323P, METTL23, JMJD6, PLEKHH3, RHCE, TUBB1, ELOF1, ATP5PD, EXOSC7, OTUD5, C1S, KRT13, WT1-AS, SLC39A10, WT1, LEFTY2, MRPS27, LINC02038, PHOSPHO1, LINC02560, PIGV, NDUFB6, PFKFB1,
ATN1, BTBD18, ZNF771, DHH, HIRA, SNORA59A, MCM7, TMEM138, ZNF584, RN7SKP237, KRABD1, AP4M1, PIGM, GLA, USP9X, RNU6-722P, GNPTAB, VIM, PYCR2, UCA1-AS1, TESHL, RNU6-1128P, LINC01354, DNAJB12, PDK1,
TRAPPC14, PBXIP1, HOXB5, ZDHHC3
